# negative regulation of TORC2 signaling (GO:1903940)

Organism: Homo sapiens
Source: miEAA, GO Annotations indirect mature

microRNAs (31):
hsa-miR-4653-5p, hsa-miR-4796-5p, hsa-miR-301a-5p, hsa-miR-301b-5p, hsa-miR-6773-3p, hsa-miR-190a-3p, hsa-miR-3921, hsa-miR-4803, hsa-miR-483-3p, hsa-miR-1277-5p, hsa-miR-26a-1-3p, hsa-miR-4668-3p, hsa-miR-365a-3p, hsa-miR-215-3p, hsa-miR-375-3p, hsa-miR-8063, hsa-miR-26a-2-3p, hsa-miR-3685, hsa-miR-365b-3p, hsa-miR-146a-3p, hsa-miR-3145-5p, hsa-miR-384, hsa-miR-329-5p, hsa-miR-624-3p, hsa-miR-654-3p,
hsa-miR-519d-5p, hsa-miR-668-3p, hsa-miR-5011-5p, hsa-miR-3064-3p, hsa-miR-3191-5p, hsa-miR-4457
